Organism: Mus musculus
Source: miEAA, miRTarBase mature

microRNAs (2):
mmu-miR-1192, mmu-miR-495-3p

microRNA set: Gm5868
